Disease: hypoplastic or aplastic tibia with polydactyly
Species: Caenorhabditis elegans
Database: Alliance of Genome Resources disease annotations
Description: A syndrome characterized by preaxial polydactyly of the hands and feet and hypoplasia or aplasia of the tibia that has material basis in heterozygous mutation in the SHH regulatory region (ZRS) located in intron 5 of the LMBR1 gene on chromosome 7q36.3.
Identifier: DOID:0111564
Synonyms: absence of tibia with polydactyly; absent tibia-polydactyly syndrome; hypoplasia of tibia with polydactyly; hypoplasia or aplasia of tibia with polydactyly; hypoplastic tibiae-postaxial polydactyly syndrome; polydactyly with absent tibia
Parent terms: is a autosomal dominant disease; is a polydactyly; is a syndrome; is a Ectromelia; is a Absence of Tibia
Evidence codes: IEA electronic annotation

Associated genes (6):
- lmbr-1 (LIMR family protein R05D3.2): implicated via orthology, IEA based on LMBR1 (Hsa)
- wrt-1 (Warthog protein 1 N-product): implicated via orthology, IEA based on SHH (Hsa)
- wrt-4 (Warthog protein 4 N-product): implicated via orthology, IEA based on SHH (Hsa)
- wrt-6 (Warthog protein 6 N-product): implicated via orthology, IEA based on SHH (Hsa)
- wrt-7 (Warthog protein 1): implicated via orthology, IEA based on SHH (Hsa)
- wrt-8 (Warthog protein 8 N-product): implicated via orthology, IEA based on SHH (Hsa)
